Apoptosis suppressors, FerrDb: gene and evidence
Organism: Homo sapiens
Each line gives the evidence, then the gene.

GOBP: negative regulation of apoptotic process [API5 inhibits Apoptosis; go] -> API5
GOBP: negative regulation of apoptotic process [BTG2 inhibits Apoptosis; go] -> BTG2
GOBP: negative regulation of apoptotic process [ARG2 inhibits Apoptosis; go] -> ARG2
GOBP: negative regulation of apoptotic process [PRKDC inhibits Apoptosis; go] -> PRKDC
GOBP: negative regulation of apoptotic process [IL2RB inhibits Apoptosis; go] -> IL2RB
GOBP: negative regulation of apoptotic process [ZNF830 inhibits Apoptosis; go] -> ZNF830
GOBP: negative regulation of apoptotic process [SERPINE1 inhibits Apoptosis; go] -> SERPINE1
GOBP: negative regulation of apoptotic process [EGR3 inhibits Apoptosis; go] -> EGR3
GOBP: negative regulation of apoptotic process [VSTM2L inhibits Apoptosis; go] -> VSTM2L
GOBP: negative regulation of apoptotic process [NTRK2 inhibits Apoptosis; go] -> NTRK2
GOBP: negative regulation of apoptotic process [PRAMEF7 inhibits Apoptosis; go] -> PRAMEF7
GOBP: negative regulation of apoptotic process [PRAMEF6 inhibits Apoptosis; go] -> PRAMEF6
GOBP: negative regulation of apoptotic process [BAK1 inhibits Apoptosis; go] -> BAK1
GOBP: negative regulation of apoptotic process [HTRA2 inhibits Apoptosis; go] -> HTRA2
GOBP: negative regulation of apoptotic process [NME2 inhibits Apoptosis; go] -> NME2
GOBP: negative regulation of apoptotic process [AARS1 inhibits Apoptosis; go] -> AARS1
GOBP: negative regulation of apoptotic process [KLF4 inhibits Apoptosis; go] -> KLF4
GOBP: negative regulation of apoptotic process [CFDP1 inhibits Apoptosis; go] -> CFDP1
GOBP: negative regulation of apoptotic process [ZNF16 inhibits Apoptosis; go] -> ZNF16
GOBP: negative regulation of apoptotic process [CLCF1 inhibits Apoptosis; go] -> CLCF1
GOBP: negative regulation of apoptotic process [CEBPB inhibits Apoptosis; go] -> CEBPB
GOBP: negative regulation of apoptotic process [DDRGK1 inhibits Apoptosis; go] -> DDRGK1
GOBP: negative regulation of apoptotic process [IL10 inhibits Apoptosis; go] -> IL10
GOBP: negative regulation of apoptotic process [CREB3 inhibits Apoptosis; go] -> CREB3
GOBP: negative regulation of apoptotic process [CLU inhibits Apoptosis; go] -> CLU
